Organism: Mus musculus (genes given as human orthologs)
Source: Harmonizome dataset MPO Gene-Phenotype Associations
Set type: phenotype
Association: gene-phenotype associations from phenotyping studies of knockout mice
Measurement: association by various assays depending on phenotype

Genes (53):
TXNDC2, SLC4A1, SLC34A1, GNA11, KL, TRPV5, SLC16A2, PITX3, GALNT3, MCF2L, SLC5A2, GNAS, MYSM1, UMOD, ENPP1, FAM20C, PCMT1, COL4A5, NPTN, NHERF1, SLC25A4, SATB2, RPL38, PIK3C2A, PTH1R,
GPRC6A, FGF23, COX19, VDR, WWOX, RRM2B, PHEX, ARRB2, MEN1, GALC, TFAP2B, CASR, JAK1, CSF1, GPC5, ABCB4, GCM2, SLC34A2, TMEM68, CYP27B1, SFRP1, TRAF6, SLC38A10, ZNF175, PHOSPHO1,
ACVR1B, FAM117B, KCNK1

Gene list: abnormal circulating phosphate level
any anomaly in the blood concentrations of the salt or ester of phosphoric acid (Mammalian Phenotype Ontology, MP_0001565)
Link: http://www.informatics.jax.org/searches/Phat.cgi?id=MP:0001565
